# PRELI domain containing (PRELID)

Organism: Homo sapiens
Source: HGNC gene groups

References: PMID:26071602.

Members (6):
- PRELID3A (PRELI domain containing 3A)
- SEC14L5 (SEC14 like lipid binding 5)
- PRELID2 (PRELI domain containing 2)
- PRELID1 (PRELI domain containing 1)
- PRELID3B (PRELI domain containing 3B)
- SEC14L1 (SEC14 like lipid binding 1)

Identifier: HGNC group 1295
